GO term: negative regulation of muscle cell apoptotic process
Species: Homo sapiens
Database: Gene Ontology annotations
Description: Any process that decreases the rate or frequency of muscle cell apoptotic process, a form of programmed cell death induced by external or internal signals that trigger the activity of proteolytic caspases whose actions dismantle a muscle cell and result in its death.
Identifier: GO:0010656
Parent terms: is a regulation of muscle cell apoptotic process; is a negative regulation of apoptotic process
Regulates: negatively regulates muscle cell apoptotic process
Child terms with annotated genes: negative regulation of striated muscle cell apoptotic process (35); negative regulation of smooth muscle cell apoptotic process (18)
Aspect: biological process
Evidence codes: IC inferred by curator; IEA electronic annotation; IMP mutant phenotype; ISS sequence or structural similarity

Genes annotated directly (5):
- ALOX12 (arachidonate 12-lipoxygenase, 12S type): involved in, IMP PMID:23578768
- DAG1 (dystroglycan 1): involved in, ISS
- LAMA1 (laminin subunit alpha 1): involved in, ISS
- LARGE1 (LARGE xylosyl- and glucuronyltransferase 1): involved in, IC PMID:15210115
- ZC3H12A (zinc finger CCCH-type containing 12A): involved in, ISS; IEA

Further genes annotated to more specific terms (52):
- ADRB2 (adrenoceptor beta 2)
- AMBRA1 (autophagy and beclin 1 regulator 1)
- APOH (apolipoprotein H)
- ATP5IF1 (ATP synthase inhibitory factor subunit 1)
- BAG3 (BAG cochaperone 3)
- BMP7 (bone morphogenetic protein 7)
- CFLAR (CASP8 and FADD like apoptosis regulator)
- DIPK2A (divergent protein kinase domain 2A)
- DNMT1 (DNA methyltransferase 1)
- EDN1 (endothelin 1)
- ESR1 (estrogen receptor 1)
- GATA4 (GATA binding protein 4)
- GPR35 (G protein-coupled receptor 35)
- GRIA4 (glutamate ionotropic receptor AMPA type subunit 4)
- HAND2 (heart and neural crest derivatives expressed 2)
- HSP90AA1 (heat shock protein 90 alpha family class A member 1)
- HSPB6 (heat shock protein family B (small) member 6)
- IGF1 (insulin like growth factor 1)
- JAK2 (Janus kinase 2)
- LRP6 (LDL receptor related protein 6)
- LYPD3 (LY6/PLAUR domain containing 3)
- MAP2K5 (mitogen-activated protein kinase kinase 5)
- MAPK7 (mitogen-activated protein kinase 7)
- MDK (midkine)
- MIR106B (microRNA 106b)
- MIR133A1 (microRNA 133a-1)
- MIR138-1 (microRNA 138-1)
- MIR145 (microRNA 145)
- MIR17 (microRNA 17)
- MIR199A1 (microRNA 199a-1)
- MIR19A (microRNA 19a)
- MIR19B1 (microRNA 19b-1)
- MIR20A (microRNA 20a)
- MIR21 (microRNA 21)
- MIR210 (microRNA 210)
- MIR24-1 (microRNA 24-1)
- MIR30E (microRNA 30e)
- MIR92A1 (microRNA 92a-1)
- NACA (nascent polypeptide associated complex subunit alpha)
- NFE2L2 (NFE2 like bZIP transcription factor 2)
- NKX2-5 (NK2 homeobox 5)
- NOL3 (nucleolar protein 3)
- NOTCH1 (notch receptor 1)
- NRG1 (neuregulin 1)
- NUPR1 (nuclear protein 1, transcriptional regulator)
- PAX8 (paired box 8)
- PDPK1 (3-phosphoinositide dependent protein kinase 1)
- PPP1R10 (protein phosphatase 1 regulatory subunit 10)
- SIRT4 (sirtuin 4)
- SIRT5 (sirtuin 5)
- SLC7A5 (solute carrier family 7 member 5)
- STUB1 (STIP1 homology and U-box containing protein 1)
